# intracellular signal transduction

Organism: Gallus gallus
Source: Gene Ontology annotations
Aspect: biological process
Further genes annotated only to more specific terms: 676
Evidence codes: IBA biological aspect of ancestor; IDA direct assay; IEA electronic annotation; ISS sequence or structural similarity

The process in which a signal is passed on to downstream components within the cell, which become activated themselves to further propagate the signal and finally trigger a change in the function or state of the cell.

Genes annotated directly (4):
- FLCN (folliculin): involved in, ISS; IEA
- ATVR1 (serine/threonine-protein kinase receptor): involved in, IDA (occurs in regular atrial cardiac myocyte) PMID:12393881
- SIK1 (salt inducible kinase 1): involved in, IDA PMID:11027514; IEA; IBA
- WNT11 (Wnt family member 11): involved in, ISS; IEA

Genes annotated directly: involved in, IEA (188):
MC1R, ADCY3, LOC431640, TIAM1, HTRA2, RPS6KA1, SRC, DEPDC7, RAPGEF3, DAB2IP, NCKAP1L, DCDC2, VAV2, CISH, A0A8V0YC42, DNMBP, STK17B, SOCS5, LATS2, ITK, ASB4, SPSB4, SOCS6, BMX, RPS6KB1,
PINK1, NET1, TFRC, PLEK2, ARHGEF12, PPM1F, DVL2, PREX2, SHC4, SOCS1, ASB18, PLCG2, DUSP22, GUCY1B4, GUCY1A3, DCLK1, SYK, TLR3, SHC1, RGS9, MAP3K13, MAP4K3, SOCS3, ERBB2, SHC3,
ASB13, MFHAS1, GUCY1A2, RGS6, A0A8V0Z941, MAP3K12, ASB8, GUCY2D, ASB6, PLCD1, RASA2, ARHGEF7, HSPB1, ADCY6, PLD1, RASA3, BID, DVL1, PRKG2, FYN, DCLK2, ADCY5, NEK11, DEPDC1B, GUCY1B3,
DCDC2B, SOCS2, PLCD4, DEPTOR, MCF2L, IMPACT, RPS6KA6, MYO9A, PLCB4, ADCY8, PDCD10, PLCL2, A0A8V0Y3Y6, PLCB2, ASB2, RP1, ARHGEF11, MCF2, RGS7, ARHGEF5, PLCB1, WARS, DEPDC1, ADCY2, LOC419242,
ASB5, RPS6KA3, GPRC5B, ABR, TEC, ABL1, PLEK, ASB14, CSK, NOD1, ARHGEF3, WSB1, NR4A3, RAPGEF4, SOCS7, PSEN1, DLC1, PLCL1, PLEKHG7, ARHGEF6, LOC107055115, PLCG1L, RAB40C, ZDHHC6, PLCH2,
SPSB1, PREX1, RPS6KA5, TIAM2, DCLK3, NOTCH2, SHC2, PLCZ1, CSPG4, DEPDC5, BTK, GUCY2C, PLCG1, MAP3K19, NEURL2, CAMK1, LOC107050724, KCTD9, RASGRF1, WSB2, RIPK4, WFS1, VAV3, NPR2, ADCY7,
ZAP70, MAP3K2, ASB3, RGS11, PRKAG2, DCX, PSEN2, TNIK, ITSN1, BCR, A0A8V0XUV6, ADCY9, MAP3K4, PLCD3, ASB9, RASA4B, ASB10, RPS6KA2, PLCH1, PIBPPDD4L, HCK, STK4, ASB15, RASAL1, ARHGEF4,
ECT2, PLCE1, ADCY1, SCG2, MYO9B, PIKFYVE, RAPGEF5, RTKN2, MCF2L2, MAP3K3, LCK, ASB1, SOCS4

Genes annotated directly: involved in, IBA (92):
A0A8V0XEA3, A0A8V0ZUU8, A0A8V1AH12, APBB1IP, AVP, BRSK1, CAMK4, DGKA, DGKB, DGKD, DGKE, DGKG, DGKH, DGKI, DGKK, DGKQ, DGKZ, GMIP, GRB10, GRB14, GRB7, HMGA1, HMGA2, HUNK, IRAK2,
KALRN, LOC100857512, LOC100858386, LOC107050335, LRR1, LRRC18, LRRC30, LRRC39, MAPK12, MAPK13, MAPK15, MAPK3, MAPK4, MAPKAPK2, MARK1, MARK3, MAST2, MAST3, MAST4, MASTL, MKNK1, MOK, MTCP1, NEK4, NIM1K,
NRBP1, NRG1, NRG2, NRG3, OXT, PAK1, PAK3, PAK4, PAK6, PASK, PHLPP1, PHLPP2, PKN3, PPP1R1A, PPP1R1B, PPP1R1C, PRKAA2, PRKCB, PRKCE, PRKCH, PRKCI, PRKCQ, PRKCZ, PRKD3, RAPH1,
SETD6, SGK1, SH2B3, SH2D6, SHOC2, SIK3, SLK, SNRK, STK10, STK24, STK25, STK32A, STK39, TLK1, TLK2, WNK2, WNK4

Genes annotated directly: involved in, IBA; IEA (22):
- CLNK (cytokine dependent hematopoietic cell linker)
- DAPK1 (death-associated protein kinase 1)
- DAPK2 (death associated protein kinase 2)
- GSG2 (germ cell associated 2, haspin)
- ICK (intestinal cell kinase)
- LOC107055388 (mitogen-activated protein kinase kinase kinase kinase 1-like)
- LRRK2 (leucine rich repeat kinase 2)
- MAP4K5 (mitogen-activated protein kinase kinase kinase kinase 5)
- MAPK14 (mitogen-activated protein kinase 14)
- MKNK2 (MAPK interacting serine/threonine kinase 2)
- NLK (nemo like kinase)
- PAK2 (p21 (RAC1) activated kinase 2)
- PRKD1 (protein kinase D1)
- SGK3 (serum/glucocorticoid regulated kinase family, member 3)
- SH2B1 (SH2B adaptor protein 1)
- SIK2 (salt inducible kinase 2)
- SRPK1 (SRSF protein kinase 1)
- SRPK2 (SRSF protein kinase 2)
- STK17A (serine/threonine kinase 17a)
- STK26 (serine/threonine protein kinase 26)
- STK38 (serine/threonine kinase 38)
- WNK1 (WNK lysine deficient protein kinase 1)

Genes annotated directly: involved in, IEA; IBA (6):
- SH3BP5 (SH3 domain binding protein 5)
- JAK1 (Janus kinase 1)
- TYK2 (tyrosine kinase 2)
- JAK2 (Janus kinase 2)
- PAG1 (phosphoprotein membrane anchor with glycosphingolipid microdomains 1)
- JAK3 (Janus kinase 3)

Identifier: GO:0035556
Parent terms: is a signal transduction
Child terms with annotated genes: cell cycle checkpoint signaling (96); ER-nucleus signaling pathway (17); osmosensory signaling pathway (3); intracellular receptor signaling pathway (112); endoplasmic reticulum unfolded protein response (42); stress-activated protein kinase signaling cascade (8); TOR signaling (28); mitochondria-nucleus signaling pathway (1); hippo signaling (18); signal transduction in response to DNA damage (93); phosphatidylinositol-mediated signaling (20); protein kinase C signaling (2); signal transduction by p53 class mediator (40); intrinsic apoptotic signaling pathway (84); hypoxia-inducible factor-1alpha signaling pathway (1); intracellular signaling cassette (378)
